Set: trans-golgi network transport vesicle membrane
Species: Homo sapiens
Database: Harmonizome dataset COMPARTMENTS Text-mining Protein Localization Evidence Scores
Description: The lipid bilayer surrounding a vesicle transporting substances between the trans-Golgi network and other parts of the cell. (Gene Ontology, GO_0012510)
Set type: cellular component
Association: protein-cellular component associations from automated text-mining of biomedical literature
Measurement: association by text-mining

Genes (125):
MYO1G, ARHGAP45, AKAP13, KRT38, HLA-A, KRT37, KRT36, ADORA3, ARHGAP23, ARHGAP20, ARHGAP25, ARHGAP12, ARHGAP19, UGT2B17, ARHGAP22, ARHGAP9, HLA-C, SRGAP1, ARHGAP6, ARHGAP26, GMIP, CORO7, RCAN1, MGAM, CHN1,
ST8SIA5, ARHGAP27, ABCA7, AP1G1, SRGAP3, ARHGAP15, ARHGAP24, ARHGAP17, IGLV1-50, ARHGAP5, RHOU, ARHGAP4, HAL, PIK3R1, PIK3R2, MAFG, HBA1, HBA2, AP1B1, CST3, ARF1, ARHGAP10, MIDN, A2M, STARD8,
CHN2, PGRMC1, ARHGAP21, CSTA, ST8SIA6, RACGAP1, RABEP1, KRT32, SCNN1G, KRT35, KIF13A, HSPA4, TRAC, GSTM1, ARHGAP18, SIGLEC7, PRB3, AP2B1, UTY, AP1AR, ADORA2B, MAFF, SYNRG, GCM2, TSPAN7,
ST8SIA4, ULBP2, HSPA8, KRT75, BOLL, BCL2A1, MAF, KRT31, CTSH, SLC2A8, AP1M1, TGOLN2, PPAN, CD207, TECR, SLC2A12, GADD45A, GSAP, ARHGAP1, HLA-DQB1, MAFB, C19orf48P, RPS13, ITGA2, CABIN1,
SPINT1, AP1M2, HAS1, KRT83, NDN, HLA-DRB1, CAT, OSGEP, HPD, GGA3, CTSL, HLA-B, DDIT3, GCDH, CD80, TARP, FYB1, CTSB, SLPI, IL2, FIG4, M6PR, C4A, SORL1, KCNJ3
